Set: Limbal Stem cell:Corneal Epithelium
Species: Homo sapiens
Database: Enrichr library CellMarker Augmented 2021
Set type: marker genes of a cell type
Resource: http://biocc.hrbmu.edu.cn/CellMarker/

Genes (100):
KLK10, CFB, STEAP4, CLIP1, NFE2L2, FUT2, KRT6A, LPP, ABCA13, CALML3, GSDMC, ZNF750, SOD2, TACSTD2, CDCP1, SERPINB5, ANXA8, GPRC5A, FRK, SERPINB13, NUPR1, APOL6, KRT16, TNS4, PRRG4,
KRT6B, COL17A1, SERPINB4, CFLAR, ANXA8L1, LTBR, C3, TMEM40, SERPINB3, TMPRSS4, SH2D3A, CYP4B1, LCN2, PI3, ALPK1, SACK1F, CXCL16, RSPH3, KCNJ15, KRT23, GSTO2, TMEM45A, PROM2, DUOX1, A2ML1,
DUOXA1, SLC6A14, CCDC125, KYNU, DSG3, CXCL1, GPR157, NECTIN4, KLK11, EXPH5, HCAR2, SLPI, CLN5, KCNK6, ABCC3, SFT2D2, RNASE7, TTC39B, SPTLC3, LY6D, PLA2R1, GJB4, EREG, TRIM29, DOCK5,
SYT8, EHF, TMPRSS11D, TBC1D8, ADGRF1, ALS2CL, MACC1, ATP10B, KRT15, KRT5, NABP1, RNF144B, PLD1, RIN2, GGT6, TTC22, RHBDL2, CLCA2, ITGB6, IL1RN, CAPNS2, LYPD5, RBM47, IL18, SPRR1B
